# aminoacyl-tRNA deacylase activity

Organism: Candidozyma auris
Source: Gene Ontology annotations
Aspect: molecular function
Evidence codes: IEA electronic annotation

The hydrolysis of an incorrectly aminoacylated tRNA.

Genes annotated directly: enables, IEA (12):
B9J08_000200 B9J08_001624 B9J08_001765 B9J08_002115 B9J08_002651 B9J08_002826 CJI97_000203 CJI97_001686 CJI97_002306 CJI97_002426 CJI97_002704 CJI97_002881

Further genes annotated to more specific terms (1):
B9J08_004155

Identifier: GO:0002161
Synonyms: aminoacyl-tRNA editing activity
Parent terms: is a carboxylic ester hydrolase activity; is a catalytic activity, acting on a tRNA; is a deacylase activity
Child terms with annotated genes: D-aminoacyl-tRNA deacylase activity (1)
